Organism: Mus musculus
Source: miEAA, GO Annotations indirect mature

microRNAs (20):
mmu-miR-3078-5p mmu-miR-140-5p mmu-miR-181b-5p mmu-miR-27a-3p mmu-miR-27b-3p mmu-miR-495-3p mmu-miR-125a-3p mmu-miR-124-3p mmu-miR-23b-5p mmu-miR-7b-5p mmu-miR-29b-2-5p mmu-miR-130b-3p mmu-miR-136-5p mmu-miR-1192 mmu-miR-338-5p mmu-miR-3473d mmu-miR-23b-3p mmu-miR-324-3p mmu-miR-24-3p mmu-miR-674-5p

microRNA set: regulation of striated muscle tissue development (GO:0016202)
